membrane curvature sensor activity
Canis lupus familiaris, Gene Ontology annotations

Preferential binding of proteins on curved membranes. The binding to curved membranes by insertion (aka wedging) to curved membranes is mediated by both the hydrophobic and hydrophilic faces of the helix of membrane curvature sensing (MCS) proteins.

Identifier: GO:0140090
Parent terms: is a molecular sensor activity
Aspect: molecular function
Evidence codes: IBA biological aspect of ancestor; IEA electronic annotation

Genes annotated directly (2):
- ICA1L (islet cell autoantigen 1 like): enables, IBA
- PICK1 (protein interacting with PRKCA 1): enables, IEA
